Disease: spermatogenic failure 43
Species: Danio rerio
Database: Alliance of Genome Resources disease annotations
Description: A spermatogenic failure characterized by multiple morphologic abnormalities of the flagella resulting in absence of forward motility in spermatozoa and infertility that has material basis in homozygous or compound heterozygous mutation in the SPEF2 gene on chromosome 5p13.2.
Identifier: DOID:0111917
Synonyms: SPEF2-RELATED CONDITION; SPGF43
Parent terms: is a autosomal recessive disease; is a spermatogenic failure
Evidence codes: IEA electronic annotation

Associated genes (1):
- spef2 (sperm flagellar and cilia associated 2): implicated via orthology, IEA based on SPEF2 (Hsa)
